Macroscelides proboscideus: curated Gene Ontology annotations
Source: UniProt-GOA
Evidence codes: ISS sequence or structural similarity

aldehyde catabolic process (biological process, GO:0046185)
- Q29491 (Aldehyde dehydrogenase, cytosolic 2): involved in, ISS

protein homotetramerization (biological process, GO:0051289)
- AQP2 (Aquaporin-2): involved in, ISS

water transport (biological process, GO:0006833)
- AQP2: involved in, ISS

NAD binding (molecular function, GO:0051287)
- ALDH1 (Aldehyde dehydrogenase, cytosolic 1): enables, ISS PMID:12693930

NADH dehydrogenase (ubiquinone) activity (molecular function, GO:0008137)
- MT-ND4L (NADH-ubiquinone oxidoreductase chain 4L): enables, ISS

aldehyde dehydrogenase (NAD+) activity (molecular function, GO:0004029)
- Q29491: enables, ISS

water channel activity (molecular function, GO:0015250)
- AQP2: enables, ISS

apical plasma membrane (cellular component, GO:0016324)
- AQP2: located in, ISS

basolateral plasma membrane (cellular component, GO:0016323)
- AQP2: located in, ISS

cell surface (cellular component, GO:0009986)
- ADRA2B (Alpha-2B adrenergic receptor): located in, ISS

cytoplasmic vesicle membrane (cellular component, GO:0030659)
- AQP2: located in, ISS

mitochondrial inner membrane (cellular component, GO:0005743)
- MT-CYB (Cytochrome b): located in, ISS
- MT-ND4L: located in, ISS

plasma membrane (cellular component, GO:0005886)
- AQP2: located in, ISS
- ADRA2B: located in, ISS

respiratory chain complex I (cellular component, GO:0045271)
- MT-ND4L: part of, ISS
